DNA-methyltransferase activity (GO:0009008)
Homo sapiens, miEAA, GO Annotations indirect mature

microRNAs (57):
hsa-let-7c-5p, hsa-miR-100-5p, hsa-miR-124-3p, hsa-miR-126-3p, hsa-miR-1260b, hsa-miR-1264, hsa-miR-127-3p, hsa-miR-1343-3p, hsa-miR-140-5p, hsa-miR-148a-3p, hsa-miR-148b-3p, hsa-miR-149-5p, hsa-miR-152-3p, hsa-miR-155-5p, hsa-miR-17-5p, hsa-miR-181d-5p, hsa-miR-185-5p, hsa-miR-18a-5p, hsa-miR-193b-3p, hsa-miR-19a-3p, hsa-miR-19b-3p, hsa-miR-200a-3p, hsa-miR-200b-3p, hsa-miR-200c-3p, hsa-miR-20a-5p,
hsa-miR-217-5p, hsa-miR-218-5p, hsa-miR-221-3p, hsa-miR-222-3p, hsa-miR-26a-5p, hsa-miR-29a-3p, hsa-miR-29b-3p, hsa-miR-29c-3p, hsa-miR-29c-5p, hsa-miR-301b-3p, hsa-miR-30a-5p, hsa-miR-30b-5p, hsa-miR-30c-5p, hsa-miR-335-5p, hsa-miR-342-3p, hsa-miR-369-5p, hsa-miR-370-3p, hsa-miR-375-3p, hsa-miR-377-3p, hsa-miR-409-3p, hsa-miR-429, hsa-miR-484, hsa-miR-506-3p, hsa-miR-548q, hsa-miR-648,
hsa-miR-661, hsa-miR-6782-5p, hsa-miR-6783-3p, hsa-miR-767-3p, hsa-miR-877-3p, hsa-miR-92a-3p, hsa-miR-93-5p
